# KOHLSCHUTTER-TONZ SYNDROME-LIKE

Organism: Rattus norvegicus
Source: Rat Genome Database disease ontology annotations
Evidence codes: ISO sequence orthology

This is a disease characterized by global developmental delay with moderately to severely impaired intellectual development, poor or absent speech, and delayed motor skills.

Genes annotated directly (1):
- Satb1 (SATB homeobox 1): ISO from OMIM; ISO from ClinVar PMID:16371359

Identifier: DOID:9003563
Synonyms: DEN HOED-DE BOER-VOISIN SYNDROME; DHDBV; KTZSL
Parent terms: is a intellectual disability; is a Developmental Disabilities
